Phenotype: abnormal meiotic spindle assembly checkpoint
Species: Mus musculus
Database: Mouse Genome Informatics, Mammalian Phenotype annotations of single-gene genotypes
Description: an anomaly in the process that normally prevents inaccurate segregation of chromosomes by inhibiting cell-cycle progression in response to a signal generated by meiotic spindle damage or by chromosomes that have not attached to microtubules
Identifier: MP:0009769
Parent terms: is a abnormal meiosis

Genes whose perturbation gives this phenotype (2):
- Hsf1 (heat shock factor 1): Hsf1<tm1Ijb>/Hsf1<tm1Ijb> PMID:21690297
- Lsm14b (LSM family member 14B): Lsm14b<tm1a(KOMP)Mbp>/Lsm14b<tm1a(KOMP)Mbp> PMID:37083226
